# lipid droplet

Organism: Arabidopsis thaliana
Source: Gene Ontology annotations
Aspect: cellular component
Evidence codes: EXP inferred from experiment; IBA biological aspect of ancestor; IDA direct assay; IEA electronic annotation; ISS sequence or structural similarity

An intracellular non-membrane-bounded organelle comprising a matrix of coalesced lipids surrounded by a phospholipid monolayer. May include associated proteins.

Genes annotated directly (32):
- AT1G05510 (naphthalene 1,2-dioxygenase subunit alpha (DUF1264)): is active in, IBA | located in, IDA PMID:24406791; IEA
- AT1G18460 (alpha/beta-Hydrolases superfamily protein): located in, IDA PMID:31826923
- AT1G08800 (myosin-binding protein (Protein of unknown function, DUF593)): is active in, IBA | located in, IDA PMID:38495375
- AT1G75180 (Erythronate-4-phosphate dehydrogenase family protein): located in, IDA PMID:31826923
- AT1G67540 (uncharacterized protein): located in, IDA PMID:35348222
- TAG1 (membrane bound O-acyl transferase (MBOAT) family protein): located in, IDA PMID:24663078
- AT1G70750 (myosin-binding protein (Protein of unknown function, DUF593)): is active in, IBA | located in, IDA PMID:38495375
- DOX1 (Peroxidase superfamily protein): located in, EXP PMID:24214535; IEA
- AT3G19920 (BTB/POZ domain protein): is active in, IBA | located in, IDA PMID:31826923; IDA PMID:40373051
- AT1G07985 (uncharacterized protein): located in, IDA PMID:35348751
- SDP1 (Patatin-like phospholipase family protein): located in, EXP PMID:16473965; EXP PMID:25775518; IEA
- AT2G47780 (Rubber elongation factor protein (REF)): is active in, IBA | located in, IDA PMID:26903535
- AT3G14360 (alpha/beta-Hydrolases superfamily protein): is active in, IBA | located in, IDA PMID:29178188; IEA
- AT4G33110 (S-adenosyl-L-methionine-dependent methyltransferases superfamily protein): located in, IDA PMID:31826923
- LPAT2 (lysophosphatidyl acyltransferase 2): is active in, IDA PMID:40937481
- AT4G17080 (Histone H3 K4-specific methyltransferase SET7/9 family protein): located in, IDA PMID:37097077
- ATS1: located in, IDA PMID:37619984; IEA
- AT4G13160 (zein-binding protein (Protein of unknown function, DUF593)): located in, IDA PMID:38495375
- AT5G16550 (voltage-dependent L-type calcium channel subunit): located in, IDA PMID:29083105
- AT1G67360 (Rubber elongation factor protein (REF)): is active in, IBA | located in, IDA PMID:26903535; IDA PMID:27208780; IDA PMID:34244767
- DGAT2 (diacylglycerol acyltransferase family): located in, EXP PMID:23042274; IDA PMID:24663078; IEA
- AT1G10740 (alpha/beta-Hydrolases superfamily protein): located in, IDA PMID:31826923
- AT4G10790 (UBX domain-containing protein): located in, IDA PMID:30087208
- DGL (alpha/beta-Hydrolases superfamily protein): located in, IDA PMID:20348210
- AT5G36100 (uncharacterized protein): is active in, IBA | located in, IDA PMID:35348751
- AT5G16720 (caldesmon-like protein (Protein of unknown function, DUF593)): is active in, IBA | located in, IDA PMID:38495375
- ATPXG2 (PEROXYGENASE 2): located in, IDA PMID:37619984; IEA
- AT3G05500 (Rubber elongation factor protein (REF)): is active in, IBA | located in, IDA PMID:23821652; IDA PMID:26903535; IDA PMID:34244767
- AT1G18990 (myosin-binding protein, putative (Protein of unknown function, DUF593)): is active in, IBA | located in, IDA PMID:38495375
- CDC48 (cell division cycle 48): located in, IDA PMID:30087208
- CAS1 (cycloartenol synthase 1): colocalizes with, IDA PMID:30087207 | located in, IEA
- AT1G65090 (nucleolin): is active in, IBA | located in, IDA PMID:31826923

Genes annotated directly: located in, IEA (35):
- AT1G23250 (Caleosin-related family protein)
- AT1G48990 (Oleosin family protein)
- AT1G70680 (Caleosin-related family protein)
- AT1G78480 (Prenyltransferase family protein)
- AT1G78500 (Terpenoid cyclases family protein)
- AT2G25890 (Oleosin family protein)
- AT3G01570 (Oleosin family protein)
- AT3G11620 (alpha/beta-Hydrolases superfamily protein)
- AT3G18570 (Oleosin family protein)
- AT3G29255 (Putative pentacyclic triterpene synthase 7)
- AT5G07571 (Oleosin family protein)
- AT5G07600 (Oleosin family protein)
- AT5G56100 (glycine-rich protein / oleosin)
- AT5G61610 (Oleosin family protein)
- BARS1 (baruol synthase 1)
- BAS (Terpenoid cyclases family protein)
- CAMS1 (camelliol C synthase 1)
- CLO4 (Caleosin-related family protein)
- GRP14 (glycine-rich protein 14)
- GRP18 (glycine-rich protein 18)
- GRP20 (glycine-rich protein 20)
- HSD1 (hydroxysteroid dehydrogenase 1)
- LAS1 (lanosterol synthase 1)
- LUP1 (lupeol synthase 1)
- LUP2 (lupeol synthase 2)
- LUP5 (Terpenoid cyclases family protein)
- MRN1 (marneral synthase)
- OLEO1 (oleosin 1)
- OLEO2 (oleosin 2)
- OLEO3 (oleosin3)
- OLEO4 (oleosin 4)
- PEN1 (pentacyclic triterpene synthase 1)
- PEN3
- RD20 (Caleosin-related family protein)
- THAS1 (thalianol synthase 1)

Genes annotated directly: is active in, IBA (4):
AT2G30690, AT5G39410, AT1G74830, AT2G31985

Genes annotated directly: located in, ISS; IEA (4):
- GRP16 (glycine-rich protein 16)
- GRP17 (glycine rich protein 17)
- GRP19 (glycine-rich protein 19)
- SDP1-LIKE (sugar-dependent 1-like protein)

Identifier: GO:0005811
Synonyms: adiposome; lipid body; lipid particle
Parent terms: is a intracellular membraneless organelle
Child terms with annotated genes: monolayer-surrounded lipid storage body (22)
